Organism: Homo sapiens
Source: Enrichr library Enrichr Submissions TF-Gene Coocurrence
Set type: genes that most often occur with a transcription factor in gene lists submitted by users
Resource: http://amp.pharm.mssm.edu/Enrichr

Genes (299):
ABCE1, ACTB, ACTG1, ACTR2, ACTR3, ALDOA, ANP32B, ARF4, ATP5F1A, ATP5F1B, ATP5F1C, ATP5PB, BCLAF1, BHLHE40, BTF3, BZW1, C1QBP, CACYBP, CALM1, CALM2, CANX, CAPRIN1, CBX3, CCT2, CCT3,
CCT4, CCT5, CCT6A, CCT7, CCT8, CDV3, CEBPZ, CFL1, CHCHD2, CISD2, CLTC, CNBP, COPS2, COX6C, COXFA4, CSDE1, CSE1L, CTDSP2, CYCS, DARS1, DBI, DDR2, DDX1, DDX18, DDX21,
DDX3X, DDX5, DEK, DHX15, DKC1, DNAJA1, DNAJA2, DNAJC2, DNTTIP2, DSTN, EEF1A1, EEF1B2, EEF1E1, EEF2, EIF1, EIF2S1, EIF2S2, EIF3A, EIF3D, EIF3E, EIF3H, EIF3M, EIF4A1, EIF4A2, EIF4E,
EIF4G2, EIF5, EIF5A, EIF5B, ENO1, EPRS1, ETF1, GAPDH, GARS1, GDI2, GNL3, GTPBP4, H2AZ1, HDAC2, HINT1, HMGB1, HMGB2, HNRNPA1, HNRNPA2B1, HNRNPA3, HNRNPAB, HNRNPC, HNRNPD, HNRNPDL, HNRNPF,
HNRNPH1, HNRNPK, HNRNPM, HNRNPR, HNRNPU, HOOK1, HSP90AA1, HSP90AB1, HSP90B1, HSPA4, HSPA5, HSPA8, HSPA9, HSPD1, HSPE1, HSPH1, IARS1, ILF2, IPO7, KIF5B, KPNA2, KPNB1, KTN1, LARP1, LDHA,
LUC7L3, MATR3, METAP2, MORF4L2, MRPL41, MRPS12, MRPS7, MTDH, NAA15, NAA50, NACA, NAP1L1, NARS1, NCOA3, NIFK, NME1, NOLC1, NOP56, NOP58, NPM1, NUCKS1, NUCLEOLIN, OLA1, PA2G4, PABPC1,
PCBP1, PCNA, PDIA6, PGK1, PNN, POLR1B, POLR1G, PPA1, PPIA, PPIG, PPP1CB, PRDX1, PRNP, PRPF40A, PRRC2C, PSMA1, PSMA3, PSMA4, PSMA7, PSMB1, PSMC6, PSMD12, PSMD14, PTGES3, PTMA,
RACK1, RAD23B, RAN, RANBP1, RANBP2, RBM25, RBM39, RPL10A, RPL11, RPL12, RPL13, RPL13A, RPL14, RPL15, RPL17, RPL18, RPL19, RPL22, RPL23, RPL23A, RPL24, RPL26, RPL27, RPL29, RPL3,
RPL30, RPL31, RPL32, RPL34, RPL35, RPL35A, RPL37A, RPL38, RPL4, RPL5, RPL6, RPL7, RPL7A, RPL8, RPL9, RPLP0, RPLP1, RPLP2, RPS10, RPS11, RPS13, RPS14, RPS15A, RPS16, RPS18,
RPS19, RPS2, RPS20, RPS23, RPS24, RPS25, RPS27A, RPS29, RPS3, RPS4X, RPS5, RPS6, RPS8, RPS9, RPSA, RSL1D1, RSL24D1, RTN4, SEC62, SERBP1, SET, SF3B1, SFPQ, SKP1, SLC25A3,
SLC25A5, SMC3, SMC4, SNRPB2, SNRPD1, SNRPE, SRP14, SRP9, SRSF1, SRSF11, SRSF2, SRSF3, SRSF6, SRSF7, SSB, ST13, STIP1, STRAP, SUB1, SYNCRIP, TARS1, TAX1BP1, TBCA, TCP1, TFRC,
TMPO, TOMM20, TOP1, TPI1, TPR, TPT1, TRA2B, TRAF3, TUBA1B, TUBB, TUBB4B, UBE2D3, UBE2N, UQCRB, VDAC1, WDR43, XPO1, YBX1, YBX3, YWHAB, YWHAE, YWHAG, YWHAQ, YWHAZ

Set: ZC3H15
